microRNA set: transcytosis (GO:0045056)
Species: Homo sapiens
Database: miEAA, GO Annotations indirect mature

microRNAs (355):
hsa-let-7a-2-3p, hsa-let-7a-5p, hsa-let-7b-5p, hsa-let-7c-5p, hsa-let-7d-5p, hsa-let-7e-5p, hsa-let-7f-5p, hsa-let-7g-3p, hsa-let-7g-5p, hsa-let-7i-5p, hsa-miR-1-3p, hsa-miR-100-5p, hsa-miR-106a-5p, hsa-miR-106b-5p, hsa-miR-10a-5p, hsa-miR-10b-3p, hsa-miR-1178-3p, hsa-miR-1197, hsa-miR-1203, hsa-miR-122-5p, hsa-miR-1226-3p, hsa-miR-1234-3p, hsa-miR-1253, hsa-miR-125a-3p, hsa-miR-125b-1-3p,
hsa-miR-125b-2-3p, hsa-miR-125b-5p, hsa-miR-1271-5p, hsa-miR-1275, hsa-miR-1277-5p, hsa-miR-1294, hsa-miR-133a-3p, hsa-miR-133b, hsa-miR-1343-5p, hsa-miR-138-5p, hsa-miR-139-5p, hsa-miR-140-5p, hsa-miR-141-3p, hsa-miR-143-3p, hsa-miR-145-5p, hsa-miR-1468-3p, hsa-miR-146a-5p, hsa-miR-150-3p, hsa-miR-150-5p, hsa-miR-152-3p, hsa-miR-15b-3p, hsa-miR-15b-5p, hsa-miR-16-5p, hsa-miR-17-5p, hsa-miR-181b-5p,
hsa-miR-182-5p, hsa-miR-1827, hsa-miR-183-5p, hsa-miR-185-5p, hsa-miR-186-3p, hsa-miR-18a-3p, hsa-miR-190a-3p, hsa-miR-1910-3p, hsa-miR-1913, hsa-miR-192-5p, hsa-miR-194-5p, hsa-miR-195-5p, hsa-miR-196a-5p, hsa-miR-197-3p, hsa-miR-198, hsa-miR-202-3p, hsa-miR-203a-3p, hsa-miR-203b-3p, hsa-miR-205-5p, hsa-miR-206, hsa-miR-20a-5p, hsa-miR-20b-5p, hsa-miR-21-5p, hsa-miR-214-5p, hsa-miR-215-5p,
hsa-miR-217-5p, hsa-miR-218-5p, hsa-miR-219b-3p, hsa-miR-223-3p, hsa-miR-223-5p, hsa-miR-224-3p, hsa-miR-224-5p, hsa-miR-24-3p, hsa-miR-2467-3p, hsa-miR-25-5p, hsa-miR-2682-5p, hsa-miR-26b-5p, hsa-miR-27a-3p, hsa-miR-302a-3p, hsa-miR-302b-3p, hsa-miR-302c-3p, hsa-miR-302d-3p, hsa-miR-302e, hsa-miR-302f, hsa-miR-30a-5p, hsa-miR-3124-3p, hsa-miR-3125, hsa-miR-3140-5p, hsa-miR-3148, hsa-miR-3150a-3p,
hsa-miR-3153, hsa-miR-3163, hsa-miR-3165, hsa-miR-3175, hsa-miR-3180-5p, hsa-miR-3183, hsa-miR-3191-5p, hsa-miR-3200-5p, hsa-miR-320a-3p, hsa-miR-324-3p, hsa-miR-329-3p, hsa-miR-335-5p, hsa-miR-338-5p, hsa-miR-33a-3p, hsa-miR-340-5p, hsa-miR-342-3p, hsa-miR-34a-3p, hsa-miR-34a-5p, hsa-miR-34b-5p, hsa-miR-3609, hsa-miR-3613-3p, hsa-miR-3617-3p, hsa-miR-362-3p, hsa-miR-363-5p, hsa-miR-3646,
hsa-miR-3659, hsa-miR-365a-5p, hsa-miR-365b-5p, hsa-miR-3662, hsa-miR-3667-3p, hsa-miR-3689d, hsa-miR-372-3p, hsa-miR-373-3p, hsa-miR-375-3p, hsa-miR-376a-3p, hsa-miR-376c-3p, hsa-miR-377-3p, hsa-miR-378a-3p, hsa-miR-383-5p, hsa-miR-3916, hsa-miR-3919, hsa-miR-3927-3p, hsa-miR-3934-5p, hsa-miR-3935, hsa-miR-3941, hsa-miR-421, hsa-miR-4252, hsa-miR-4260, hsa-miR-4299, hsa-miR-4310,
hsa-miR-4423-3p, hsa-miR-4433a-5p, hsa-miR-4433b-5p, hsa-miR-4434, hsa-miR-4456, hsa-miR-4458, hsa-miR-448, hsa-miR-449b-3p, hsa-miR-449c-5p, hsa-miR-4500, hsa-miR-4508, hsa-miR-450a-2-3p, hsa-miR-4511, hsa-miR-4516, hsa-miR-4525, hsa-miR-4531, hsa-miR-4535, hsa-miR-4539, hsa-miR-4639-3p, hsa-miR-4641, hsa-miR-4643, hsa-miR-4649-3p, hsa-miR-4652-5p, hsa-miR-4655-5p, hsa-miR-4658,
hsa-miR-466, hsa-miR-4665-5p, hsa-miR-4667-5p, hsa-miR-4668-5p, hsa-miR-4669, hsa-miR-4670-3p, hsa-miR-4691-3p, hsa-miR-4700-5p, hsa-miR-4701-5p, hsa-miR-4706, hsa-miR-4707-3p, hsa-miR-4710, hsa-miR-4722-5p, hsa-miR-4723-3p, hsa-miR-4723-5p, hsa-miR-4727-5p, hsa-miR-4731-5p, hsa-miR-4749-5p, hsa-miR-4755-3p, hsa-miR-4768-3p, hsa-miR-4789-3p, hsa-miR-4789-5p, hsa-miR-4793-3p, hsa-miR-4800-5p, hsa-miR-484,
hsa-miR-486-5p, hsa-miR-488-5p, hsa-miR-492, hsa-miR-493-3p, hsa-miR-494-3p, hsa-miR-497-5p, hsa-miR-499a-3p, hsa-miR-499b-3p, hsa-miR-5001-3p, hsa-miR-5003-3p, hsa-miR-5003-5p, hsa-miR-500a-5p, hsa-miR-5010-5p, hsa-miR-5011-5p, hsa-miR-502-5p, hsa-miR-503-5p, hsa-miR-508-5p, hsa-miR-5089-5p, hsa-miR-5090, hsa-miR-511-3p, hsa-miR-512-3p, hsa-miR-513a-5p, hsa-miR-5186, hsa-miR-518c-5p, hsa-miR-519d-3p,
hsa-miR-520a-3p, hsa-miR-520a-5p, hsa-miR-520b-3p, hsa-miR-520c-3p, hsa-miR-520d-3p, hsa-miR-520e-3p, hsa-miR-520g-3p, hsa-miR-520h, hsa-miR-522-3p, hsa-miR-525-5p, hsa-miR-526b-3p, hsa-miR-539-5p, hsa-miR-544a, hsa-miR-545-3p, hsa-miR-548ac, hsa-miR-548ah-5p, hsa-miR-548as-3p, hsa-miR-548at-5p, hsa-miR-548az-5p, hsa-miR-548bb-3p, hsa-miR-548c-3p, hsa-miR-548d-3p, hsa-miR-548h-3p, hsa-miR-548n, hsa-miR-548q,
hsa-miR-548t-5p, hsa-miR-548u, hsa-miR-548z, hsa-miR-551b-5p, hsa-miR-552-3p, hsa-miR-5572, hsa-miR-5586-3p, hsa-miR-5589-5p, hsa-miR-5680, hsa-miR-5681a, hsa-miR-5698, hsa-miR-570-3p, hsa-miR-5703, hsa-miR-574-5p, hsa-miR-577, hsa-miR-583, hsa-miR-588, hsa-miR-590-3p, hsa-miR-592, hsa-miR-597-5p, hsa-miR-603, hsa-miR-6084, hsa-miR-6124, hsa-miR-619-5p, hsa-miR-625-5p,
hsa-miR-629-3p, hsa-miR-630, hsa-miR-635, hsa-miR-6506-5p, hsa-miR-6511a-5p, hsa-miR-658, hsa-miR-659-5p, hsa-miR-6727-5p, hsa-miR-6731-5p, hsa-miR-6733-5p, hsa-miR-6734-3p, hsa-miR-6738-3p, hsa-miR-6739-5p, hsa-miR-6740-5p, hsa-miR-6745, hsa-miR-675-3p, hsa-miR-6751-5p, hsa-miR-6762-3p, hsa-miR-6763-5p, hsa-miR-6764-3p, hsa-miR-6769b-3p, hsa-miR-6770-5p, hsa-miR-6774-5p, hsa-miR-6775-5p, hsa-miR-6778-3p,
hsa-miR-6780a-3p, hsa-miR-6790-5p, hsa-miR-6794-3p, hsa-miR-6803-5p, hsa-miR-6804-5p, hsa-miR-6808-5p, hsa-miR-6817-3p, hsa-miR-6824-3p, hsa-miR-6825-5p, hsa-miR-6831-5p, hsa-miR-6851-5p, hsa-miR-6859-5p, hsa-miR-6861-3p, hsa-miR-6867-5p, hsa-miR-6868-3p, hsa-miR-6870-5p, hsa-miR-6873-3p, hsa-miR-6880-5p, hsa-miR-6881-3p, hsa-miR-6884-3p, hsa-miR-6893-5p, hsa-miR-7-1-3p, hsa-miR-7-5p, hsa-miR-7107-5p, hsa-miR-7109-5p,
hsa-miR-7110-3p, hsa-miR-7111-3p, hsa-miR-7111-5p, hsa-miR-7151-5p, hsa-miR-7157-5p, hsa-miR-7158-3p, hsa-miR-7161-3p, hsa-miR-7161-5p, hsa-miR-744-5p, hsa-miR-764, hsa-miR-7703, hsa-miR-7855-5p, hsa-miR-7978, hsa-miR-8060, hsa-miR-8071, hsa-miR-8080, hsa-miR-8085, hsa-miR-8089, hsa-miR-8485, hsa-miR-885-3p, hsa-miR-885-5p, hsa-miR-9-5p, hsa-miR-92a-3p, hsa-miR-93-5p, hsa-miR-939-5p,
hsa-miR-940, hsa-miR-96-5p, hsa-miR-98-5p, hsa-miR-99a-5p, hsa-miR-99b-5p
